# BIOCARTA_CYTOKINE_PATHWAY

Organism: Mus musculus
Source: MSigDB 2026.2.Mm, BioCarta pathways

Cytokine Network. Several different cell types coordinate their efforts as part of the immune system, including B cells, T cells, macrophages, neutrophils, basophils and eosinophils. Each of these cell types has a distinct role in the immune system, and communicates with other immune cells using secreted factors called cytokines, including interleukins, TNF, and the interferons. Macrophages phagocytose foreign bodies and are antigen-presenting cells, using cytokines to stimulate specific antigen dependent responses by B and T cells and non-specific responses by other cell types. T cells secrete a variety of factors to coordinate and stimulate immune responses to specific antigen, such as the role of helper T cells in B cell activation in response to antigen. The proliferation and activation of eosinophils, neutrophils and basophils respond to cytokines as well. Cytokine communication is often local, within a tissue or between cells in close proximity. Each of the cytokines is secreted by one set of cells and provokes a response in another target set of cells, often including the cell that secretes the cytokine. Some cytokines, like IL-1, interferons and TNF, stimulate a broad inflammatory response in response to infection or injury. Other cytokines have more specific functions such the following examples. IL-2 stimulates the proliferation and activation of B and T cells. IL-4 plays a role in the differentiation of Th2 cells, in allergic responses, and in the switching of antibody types. IL-5 stimulates the production and maturation of eosinophils during inflammation. IL-8 is a chemokine, a chemotactic factor that attracts neutrophils, basophils and T cells to sites of inflammation. IL-12 and IL-18 are involved in helper T cell differentiation. IL-10 apparently acts to repress secretion of proinflammatory cytokines. The complex interplay of these different cytokine functions with immune cells is essential for correct immune function.

Members (18):
Ifna1, Ifnb1, Ifng, Il10, Il13, Il15, Il16, Il17a, Il18, Il1a, Il2, Il3, Il4, Il5, Il6, Il9, Tnf, Txlna
